# BAY 61-3606

Organism: Homo sapiens
Source: Probes & Drugs

Targets (39):
- AURKB (aurora kinase B): biochemical pActivity 6.6
- CAMK2G (calcium/calmodulin dependent protein kinase II gamma): biochemical pActivity 5.6
- CDC7 (cell division cycle 7): biochemical pActivity 7.7
- CDK1 (cyclin dependent kinase 1): biochemical pActivity 6.3
- CDK2 (cyclin dependent kinase 2): biochemical pActivity 6.5
- CDK5 (cyclin dependent kinase 5): biochemical pActivity 6.9
- CHUK (component of inhibitor of nuclear factor kappa B kinase complex): inhibitor; biochemical pActivity 7.35
- CLK2 (CDC like kinase 2): biochemical pActivity 6.9
- CLK4 (CDC like kinase 4): biochemical pActivity 8.0
- CSF1R (colony stimulating factor 1 receptor): biochemical pActivity 6.2
- DYRK1A (dual specificity tyrosine phosphorylation regulated kinase 1A): biochemical pActivity 6.3
- DYRK3 (dual specificity tyrosine phosphorylation regulated kinase 3): biochemical pActivity 6.3
- FLT3 (fms related receptor tyrosine kinase 3): biochemical pActivity 7.4
- GSK3A (glycogen synthase kinase 3 alpha): biochemical pActivity 7.4
- GSK3B (glycogen synthase kinase 3 beta): biochemical pActivity 7.7
- HIPK2 (homeodomain interacting protein kinase 2): biochemical pActivity 6.3
- HIPK4 (homeodomain interacting protein kinase 4): biochemical pActivity 5.2
- IRAK1 (interleukin 1 receptor associated kinase 1): biochemical pActivity 5.1
- KIT (KIT proto-oncogene, receptor tyrosine kinase): biochemical pActivity 6.5
- MAP4K2 (mitogen-activated protein kinase kinase kinase kinase 2): inhibitor; biochemical pActivity 7.95
- MAP4K4 (mitogen-activated protein kinase kinase kinase kinase 4): biochemical pActivity 7.0
- MAPK1 (mitogen-activated protein kinase 1): biochemical pActivity 5.5
- MET (MET proto-oncogene, receptor tyrosine kinase): biochemical pActivity 6.4
- MINK1 (misshapen like kinase 1): biochemical pActivity 5.7
- MKNK2 (MAPK interacting serine/threonine kinase 2): biochemical pActivity 6.0
- NEK4 (NIMA related kinase 4): biochemical pActivity 7.6
- PBK (PDZ binding kinase): biochemical pActivity 5.8
- PHKG2 (phosphorylase kinase catalytic subunit gamma 2): biochemical pActivity 6.0
- PIM2 (Pim-2 proto-oncogene, serine/threonine kinase): biochemical pActivity 6.0
- PIM3 (Pim-3 proto-oncogene, serine/threonine kinase): biochemical pActivity 5.1
- PKN2 (protein kinase N2): biochemical pActivity 7.0
- PLK4 (polo like kinase 4): biochemical pActivity 5.8
- PRKD2 (protein kinase D2): biochemical pActivity 6.9
- PRKD3 (protein kinase D3): biochemical pActivity 7.5
- ROCK1 (Rho associated coiled-coil containing protein kinase 1): biochemical pActivity 6.7
- ROCK2 (Rho associated coiled-coil containing protein kinase 2): biochemical pActivity 7.5
- SLK (STE20 like kinase): biochemical pActivity 6.1
- STK3 (serine/threonine kinase 3): biochemical pActivity 5.8
- SYK (spleen associated tyrosine kinase): inhibitor; biochemical pActivity 7.59; cellular pActivity 7.28
